Organism: Rattus norvegicus
Source: Alliance of Genome Resources disease annotations
Evidence codes: IEA electronic annotation

Associated genes (1):
- Gnpat (glyceronephosphate O-acyltransferase): implicated via orthology, IEA based on GNPAT (Hsa), Gnpat (Mmu)

Disease: rhizomelic chondrodysplasia punctata type 2
A rhizomelic chondrodysplasia punctata that has material basis in autosomal recessive inheritance of homozygous or compound heterozygous mutation in the GNPAT gene on chromosome 1q42.2.
Identifier: DOID:0110852
Synonyms: Chondrodysplasia punctata, rhizomelic, due to DHAPAT deficiency; Chondrodysplasia Punctata, Rhizomelic, Due To Dihydroxyacetonephosphate Acyltransferase Deficiency; DHAPAT deficiency; Dihydroxyacetonephosphate acyltransferase deficiency; Glyceronephosphate acyltransferase deficiency; Glyceronephosphate O-Acyltransferase Deficiency
Parent terms: is a rhizomelic chondrodysplasia punctata
